GO term: locomotor rhythm
Species: Danio rerio
Database: Gene Ontology annotations
Description: The rhythm of the locomotor activity of an organism during its 24 hour activity cycle.
Identifier: GO:0045475
Parent terms: is a locomotory behavior; is a circadian behavior
Aspect: biological process
Evidence codes: IMP mutant phenotype

Genes annotated directly (2):
- per2 (period circadian clock 2): acts upstream of or within, IMP PMID:24423866
- camk1gb (calcium/calmodulin dependent protein kinase IGb): acts upstream of or within, IMP PMID:23284293
